Phenotype: Impaired specific antibody response
Species: Homo sapiens
Database: Human Phenotype Ontology gene annotations
Description: Reduced ability of the immune system to produce targeted, protective antibodies (immunoglobulins) against specific pathogens or vaccines in the setting of normal or near-normal serum levels of total IgG, IgA, and IgM and normal absolute counts of B cells and T cells.
Identifier: HP:0012475
Synonyms: Abnormal specific antibody response; Decreased circulating level of specific antibodies; Decreased specific antibody in blood; Specific antibody deficiency
Parent terms: is a Abnormality of humoral immunity; is a Impaired antigen-specific response
Child terms with annotated genes: Decreased specific anti-polysaccharide antibody concentration (17); Absent specific antibody response (2); Decreased specific antibody response to vaccination (46); Abnormal circulating isohemagglutinin concentration (12)

Genes with this phenotype in their diseases (1):
- SPINK5 (serine peptidase inhibitor Kazal type 5): Netherton syndrome (ORPHA:634, occasional)

Further genes annotated to more specific terms (60):
CD247, TOP2B, IKZF2, CD81, IRF2BP2, ALG12, BTK, TNFRSF9, PRKCD, KNSTRN, SEC61A1, MALT1, IGKC, CORO1A, AICDA, RIPK1, ICOS, FAS, RNF31, CD79A, DCLRE1C, CBLB, TCF3, ARHGEF1, RAC2,
WAS, CASP8, MAGT1, IRAK4, ADA, CR2, HYOU1, PIK3CD, ITPR3, CARMIL2, SASH3, ZAP70, B2M, CARD11, FASLG, COG6, PTCRA, IL2RA, LRBA, RAG1, TNFRSF13B, IGHG2, REL, CTPS1, CD19,
IL27RA, TNFRSF13C, IKBKG, CD70, POLD1, CTNNBL1, CASP10, RAG2, SLC35C1, TRAF3
